# MAFF (MAF bZIP transcription factor F)

Organism: Homo sapiens
Source: ChEA3 tissue library, skin
Content: genes co-expressed with the factor in samples of this tissue

Co-expressed genes (300):
RP11-325O24.5, RP11-1113L8.6, TOMM22P1, MTRNR2L13, NEUROD2, ERHP2, GMFB, STAG2, KCNJ3, MTRNR2L9, RPS6KA6, RP11-586D5.3, MTND3P25, PRRG3, RP4-657E11.10, TPPP2, CDY5P, CDY9P, SOCS5P3, ACTR3BP4, INKA2, AC098614.1, TIPIN, GSX2, VN1R69P,
AC006509.7, RAB9AP1, RAB9AP3, SYCN, HMGB3P20, AP000322.53, CH507-396I9.3, STRADA, MPRIPP1, NWD2, RPL29P33, AC091813.2, RP11-22N12.2, RNF223, TNRC18P1, EYA1, SNRPGP16, ST7L, RP5-866L20.2, RP11-118B18.3, RP11-496B10.1, SLC25A15, RP11-248E9.4, IGLV3-2, DEFB103A,
MTCYBP19, MTCO2P22, DAP3P2, NPM1P40, H2AC2P, AC013470.8, MRPS31P2, APOBEC3D, PTF1A, AMD1P2, GNB5, DEFB103B, C7orf57, DUX4L29, AC009947.2, NRM, RP11-18M17.1, KCNJ15, GADD45B, RASGEF1B, ZNF688, RP11-402P6.2, RP11-420J11.1, TNFSF13B, RP11-14J16.1,
RP11-393I23.3, PIGX, RP11-44M6.3, MT2P1, SDR9C7, MCCD1P2, TRBV23OR9-2, OVOL1, RP11-529J17.3, NCALD, CAMK2B, MARK2P8, RP11-689E3.2, CTD-2062F14.2, OACYLP, FAM90A18, FAM90A19, SPATA4, RPL35AP18, AC023274.4, RNASE7, SIX3, RAD52, ACTR3BP5, ADAD1P2,
ARC, IL6RP1, AC079325.5, MTCO1P6, AC013262.1, HNRNPA1P27, GPR85, ATAD3C, AC024060.1, RP11-359H3.4, LL0XNC01-131B10.2, FGF8, MARK2P6, RPS26P56, MPND, RNF122, AF238378.7, SHOX, KRT23, MTND4P6, RP11-15D14.2, MYCT1, ELOBP3, RP11-349A22.3, ARSK,
IPO4, POLR3KP1, RP4-813F11.3, C2orf69P4, BTBD9, SLITRK4, RHOXF2B, ACTR3BP1, HOOK2, ADAMTS14, RP11-849F2.10, EMC7, RP11-321E2.7, RP11-175M2.1, LDC1P, RP11-400G3.5, DPP6, PPM1D, MTND4LP16, FCHSD1, CELF4, RPS27P1, CRB1, CTD-2509G16.3, TEX12,
CH17-125A10.1, AC000111.5, MON1B, RP5-884C9.3, HSPA1B, RP11-499O7.4, ARID3A, KIAA1210, AC078974.2, RP4-775C13.2, OR7G15P, RP11-600G3.1, RP4-604A21.1, OR10AH1P, RP11-74B21.1, RP11-539D10.1, ANKRD54P1, RP11-416K24.1, KRTAP5-14P, THAP12P3, AL645922.1, CR753845.1, COX6CP7, HSFY7P, HSFY8P,
RP5-1046G13.2, CTD-2410N18.5, RP11-557C9.3, RP11-1081K18.1, RAB12, GPLD1, AC007742.3, ELOCP26, RP11-5P18.11, YWHAEP2, RP11-480G7.3, CYP3A54P, TSPY16P, IGHVIII-67-2, AC137675.1, AC053503.2, RP1-37N7.7, ELOCP10, ELOCP34, RAB9AP5, USP9YP16, IGHVII-67-1, RP11-76H14.5, NMTRS-TGA3-1, AC005042.1,
AC006499.9, AC008622.1, AC009121.1, AC011380.1, AC012363.1, AC016734.1, AC018902.1, AC022210.1, AC026449.1, AC055866.1, AC063956.1, AC063956.2, AC069499.1, AC073130.2, AC104581.1, AC105009.1, AL138751.1, AL158839.1, AL162426.1, AL356135.1, AP001888.1, CH17-184J24.2, CH17-184J24.3, CH17-184J24.4, CH17-220P3.1,
CH17-220P3.2, CH17-220P3.3, CR759815.1, CR847794.1, CT476828.15, CT476828.7, CT476828.8, GU182339.6, GU182343.5, GU182351.11, GU182354.3, GU182354.5, GU182358.3, IGHD1-1, IGHD1-14, IGHD1-20, IGHD1-26, IGHD1-7, IGHD1OR15-1A, IGHD1OR15-1B, IGHD2-21, IGHD4-11, IGHD4-17, IGHD4-23, IGHD4-4,
IGHD4OR15-4A, IGHD4OR15-4B, IGHD5-12, IGHD5-18, IGHD5-24, IGHD5-5, IGHD5OR15-5A, IGHD5OR15-5B, IGHD6-13, IGHD6-19, IGHD6-25, IGHD6-6, IGHD7-27, IGHV1OR16-2, IGHVIII-22-2, REXO1L10P, RP1-66C13.2, RP11-145M9.2, RP11-147B8.3, RP11-157B13.10, RP11-23E10.5, RP11-324E6.8, RP11-32B5.4, RP11-483E23.12, RP11-536P16.11,
RP6-166C19.17, RP6-166C19.18, RP6-166C19.20, RP6-166C19.23, SPDYE13, TRBD1, TRDD1, TRDD2, TRDD3, USP9YP24, VN1R105P, WI2-1043J20.1, XXBAC-BCX105G6.11, RP11-468N14.8, RP11-1437A8.2, RP11-395E19.5, REXO1L9P, CTD-2057D4.2, AC010518.3, RP11-392L5.2, RP11-529J17.5, RP11-413N13.1, RP11-586K12.5, TRIM60P10Y, AC008641.1
